GO term: P-type manganese transporter activity
Species: Gallus gallus
Database: Gene Ontology annotations
Description: Enables the transfer of a solute or solutes from one side of a membrane to the other according to the reaction: ATP + H2O + Mn2+(in) = ADP + H+ + Mn2+(out) + phosphate.
Identifier: GO:0140613
Parent terms: is a manganese ion transmembrane transporter activity; is a P-type ion transporter activity; is a ATPase-coupled monoatomic cation transmembrane transporter activity
Aspect: molecular function
Evidence codes: IEA electronic annotation

Genes annotated directly (2):
- ATP2C1 (ATPase secretory pathway Ca2+ transporting 1): enables, IEA
- ATP2C2 (ATPase secretory pathway Ca2+ transporting 2): enables, IEA
